Organism: Homo sapiens
Source: Alliance of Genome Resources disease annotations
Evidence codes: IAGP association of genotype and phenotype

Associated genes (1):
- KIF1A (kinesin family member 1A): implicated, IAGP

Disease: NESCAV syndrome
An autosomal dominant intellectual developmental disorder that has material basis in an autosomal dominant mutation of the KIF1A gene on chromosome 2q37.3.
Identifier: DOID:0070039
Synonyms: autosomal dominant intellectual disability 9; autosomal dominant mental retardation 9; autosomal dominant non-syndromic intellectual disability 9; MRD9; NESCAVS; neurodegeneration and spasticity with or without cerebellar atrophy or cortical visual impairment
Parent terms: is a autosomal dominant intellectual developmental disorder
